Organism: Mus musculus
Source: MSigDB 2026.2.Mm, GO cellular component

Members (7):
Ciao1, Ciao2a, Ciao2b, Ciao3, Ciapin1, Mms19, Ndor1

Gene set: GOCC_CYTOSOLIC_4FE_4S_ASSEMBLY_TARGETING_COMPLEX
cytosolic [4Fe-4S] assembly targeting complex
Exact source: GO:0097361
